CDK-mediated phosphorylation and removal of Cdc6
Rattus norvegicus, Reactome, Enrichment Map gene sets

Identifier: 10183703
Note: members projected from human orthologs

Genes (59):
- Adrm1 (ADRM1 26S proteasome ubiquitin receptor)
- Anapc1 (anaphase promoting complex subunit 1)
- Anapc10 (anaphase promoting complex subunit 10)
- Anapc15 (anaphase promoting complex subunit 15)
- Anapc16 (anaphase promoting complex subunit 16)
- Anapc2 (anaphase promoting complex subunit 2)
- Anapc4 (anaphase promoting complex subunit 4)
- Anapc5 (anaphase-promoting complex subunit 5)
- Anapc7 (anaphase promoting complex subunit 7)
- Ccna1 (cyclin A1)
- Ccna2 (cyclin A2)
- Ccne1 (cyclin E1)
- Ccne2 (cyclin E2)
- Cdc16 (cell division cycle 16)
- Cdc23 (cell division cycle 23)
- Cdc26 (cell division cycle 26)
- Cdc27 (cell division cycle 27)
- Cdc6 (cell division cycle 6)
- Cdk2 (cyclin dependent kinase 2)
- Fzr1 (fizzy and cell division cycle 20 related 1)
- Psma1 (proteasome 20S subunit alpha 1)
- Psma2 (proteasome 20S subunit alpha 2)
- Psma3 (proteasome 20S subunit alpha 3)
- Psma4 (proteasome 20S subunit alpha 4)
- Psma5 (proteasome 20S subunit alpha 5)
- Psma6 (proteasome 20S subunit alpha 6)
- Psma7 (proteasome 20S subunit alpha 7)
- Psmb1 (proteasome 20S subunit beta 1)
- Psmb2 (proteasome 20S subunit beta 2)
- Psmb3 (proteasome 20S subunit beta 3)
- Psmb4 (proteasome 20S subunit beta 4)
- Psmb5 (proteasome 20S subunit beta 5)
- Psmb6 (proteasome 20S subunit beta 6)
- Psmb6l1 (proteasome 20S subunit beta 6 like 1)
- Psmb7 (proteasome 20S subunit beta 7)
- Psmc1 (proteasome 26S subunit, ATPase 1)
- Psmc2 (proteasome 26S subunit, ATPase 2)
- Psmc3 (proteasome 26S subunit, ATPase 3)
- Psmc4 (proteasome 26S subunit, ATPase 4)
- Psmc5 (proteasome 26S subunit, ATPase 5)
- Psmc6 (proteasome 26S subunit, ATPase 6)
- Psmd1 (proteasome 26S subunit, non-ATPase 1)
- Psmd11 (proteasome 26S subunit, non-ATPase 11)
- Psmd12 (proteasome 26S subunit, non-ATPase 12)
- Psmd13 (proteasome 26S subunit, non-ATPase 13)
- Psmd14 (proteasome 26S subunit, non-ATPase 14)
- Psmd2 (proteasome 26S subunit ubiquitin receptor, non-ATPase 2)
- Psmd3 (proteasome 26S subunit, non-ATPase 3)
- Psmd6 (proteasome 26S subunit, non-ATPase 6)
- Psmd7 (proteasome 26S subunit, non-ATPase 7)
- Psmd8 (proteasome 26S subunit, non-ATPase 8)
- Rps27a (ribosomal protein S27a)
- Ubb (ubiquitin B)
- Ubbl1 (ubiquitin B like 1)
- Ubc (ubiquitin C)
- Ube2c (ubiquitin-conjugating enzyme E2C)
- Ube2d1 (ubiquitin-conjugating enzyme E2D 1)
- Ube2e1 (ubiquitin-conjugating enzyme E2E 1)
- Ube2s (ubiquitin-conjugating enzyme E2S)
